PEG3 (Homo sapiens): relations recorded in curated interaction databases

PEG3 interacts with ADGRG2 (HPRD) [PMID 15174051]; ADRA1B (HPRD) [PMID 15174051]; AGA (HPRD) [PMID 15174051]; AHSG (HPRD) [PMID 15174051]; ALB (IntAct/BioGRID/HPRD) [PMID 15174051]; AMPD3 (HPRD) [PMID 15174051]; AP1M1 (HPRD) [PMID 15174051]; AP4E1 (HPRD) [PMID 15174051]; APOA1 (HPRD) [PMID 15174051]; APOA2 (HPRD) [PMID 15174051]; APOA4 (HPRD) [PMID 15174051]; APOC1 (HPRD) [PMID 15174051]; APOC2 (HPRD) [PMID 15174051]; APOC3 (HPRD) [PMID 15174051]; APOE (HPRD) [PMID 15174051]; APP (IntAct) [PMID 31413325, 35914814]; ATM (HPRD) [PMID 15174051]; BBC3 (HPRD) [PMID 15174051]; BRCA1 (BioGRID) [PMID 11746496]; CABLES1 (HPRD) [PMID 15174051]; CAMTA1 (HPRD) [PMID 15174051]; CDC45 (HPRD) [PMID 15174051]; CDCP1 (HPRD) [PMID 15174051]; CEP44 (HPRD) [PMID 15174051]; CFB (HPRD) [PMID 15174051].
PEG3 interacts with CFD (HPRD) [PMID 15174051]; CFH (HPRD) [PMID 15174051]; CHKB (HPRD) [PMID 15174051]; CLCA2 (HPRD) [PMID 15174051]; CNOT1 (HPRD) [PMID 15174051]; CRB1 (HPRD) [PMID 15174051]; CROT (HPRD) [PMID 15174051]; CST3 (HPRD) [PMID 15174051]; CTSL (HPRD) [PMID 15174051]; DCD (HPRD) [PMID 15174051]; DERL1 (HPRD) [PMID 15174051]; DGKG (HPRD) [PMID 15174051]; DICER1 (HPRD) [PMID 15174051]; DMD (HPRD) [PMID 15174051]; F2 (HPRD) [PMID 15174051]; F7 (HPRD) [PMID 15174051]; FGA (HPRD) [PMID 15174051]; FGF11 (BioGRID) [PMID 28027390]; FN1 (HPRD) [PMID 15174051]; GABBR1 (HPRD) [PMID 15174051]; GARIN5B (HPRD) [PMID 15174051]; GCN1 (HPRD) [PMID 15174051]; GFAP (HPRD) [PMID 15174051]; GJC2 (HPRD) [PMID 15174051]; GRAP2 (HPRD) [PMID 15174051].
PEG3 interacts with GSN (HPRD) [PMID 15174051]; HP (HPRD) [PMID 15174051]; HPX (HPRD) [PMID 15174051]; IGDCC4 (HPRD) [PMID 15174051]; IGHG1 (HPRD) [PMID 15174051]; IGKC (HPRD) [PMID 15174051]; ITGA2 (HPRD) [PMID 15174051]; ITGB5 (HPRD) [PMID 15174051]; ITIH1 (HPRD) [PMID 15174051]; JARID2 (HPRD) [PMID 15174051]; KCNMA1 (HPRD) [PMID 15174051]; KLK3 (HPRD) [PMID 15174051]; KRT1 (HPRD) [PMID 15174051]; KRT10 (HPRD) [PMID 15174051]; KRT13 (HPRD) [PMID 15174051]; KRT14 (HPRD) [PMID 15174051]; KRT16 (HPRD) [PMID 15174051]; KRT5 (HPRD) [PMID 15174051]; KRT6A (HPRD) [PMID 15174051]; KRT6B (HPRD) [PMID 15174051]; KRT9 (HPRD) [PMID 15174051]; LAT (HPRD) [PMID 15174051]; LDB3 (HPRD) [PMID 15174051]; LIMS1 (IntAct/BioGRID) [PMID 23414517]; MIA2 (HPRD) [PMID 15174051].
PEG3 interacts with MYL4 (HPRD) [PMID 15174051]; NCOA3 (HPRD) [PMID 15174051]; NLRC4 (HPRD) [PMID 15174051]; NPHS1 (HPRD) [PMID 15174051]; OBSL1 (HPRD) [PMID 15174051]; OR2T6 (HPRD) [PMID 15174051]; OR3A2 (HPRD) [PMID 15174051]; OR8D2 (HPRD) [PMID 15174051]; PALB2 (HPRD) [PMID 15174051]; PCDH1 (HPRD) [PMID 15174051]; PCED1B (HPRD) [PMID 15174051]; PDE4B (HPRD) [PMID 15174051]; PDZRN4 (HPRD) [PMID 15174051]; PF4V1 (HPRD) [PMID 15174051]; PLA2G4F (HPRD) [PMID 15174051]; PLAG1 (HPRD) [PMID 15174051]; POU6F2 (HPRD) [PMID 15174051]; PPBP (HPRD) [PMID 15174051]; PRG4 (HPRD) [PMID 15174051]; PRSS3 (HPRD) [PMID 15174051]; QTRT2 (HPRD) [PMID 15174051]; RAF1 (BioGRID) [PMID 36244648]; RANBP2 (HPRD) [PMID 15174051]; RANBP3 (HPRD) [PMID 15174051]; RECQL4 (BioGRID) [PMID 29229926].
PEG3 interacts with RESF1 (HPRD) [PMID 15174051]; RLF (HPRD) [PMID 15174051]; RYR2 (HPRD) [PMID 15174051]; SACS (HPRD) [PMID 15174051]; SCAF1 (HPRD) [PMID 15174051]; SCN5A (HPRD) [PMID 15174051]; SEC61B (HPRD) [PMID 15174051]; SEMA6C (HPRD) [PMID 15174051]; SERPING1 (HPRD) [PMID 15174051]; SETX (HPRD) [PMID 15174051]; SGO2 (HPRD) [PMID 15174051]; SH3BP5 (HPRD) [PMID 15174051]; SIAH1 (BioGRID/HPRD) [PMID 10681424]; SIAH2 (BioGRID/HPRD) [PMID 10681424]; SLA2 (HPRD) [PMID 15174051]; SLC1A5 (HPRD) [PMID 15174051]; SLC25A13 (HPRD) [PMID 15174051]; SLC9A8 (HPRD) [PMID 15174051]; SORBS3 (HPRD) [PMID 15174051]; SPAST (HPRD) [PMID 15174051]; SPATA31A7 (HPRD) [PMID 15174051]; ST13 (HPRD) [PMID 15174051]; THRAP3 (HPRD) [PMID 15174051]; TIAM1 (HPRD) [PMID 15174051]; TLN2 (HPRD) [PMID 15174051].
PEG3 interacts with TMEM115 (HPRD) [PMID 15174051]; TRAF2 (BioGRID/HPRD) [PMID 9500555]; TRAPPC11 (HPRD) [PMID 15174051]; TSC22D1 (HPRD) [PMID 15174051]; TTN (HPRD) [PMID 15174051]; TTPAL (HPRD) [PMID 15174051]; TTR (HPRD) [PMID 15174051]; USP7 (IntAct/BioGRID/HPRD) [PMID 16713569]; ZNF232 (HPRD) [PMID 15174051]; ZNF292 (HPRD) [PMID 15174051]; ZRANB1 (BioGRID) [PMID 35944360].